# positive regulation of myotube differentiation

Organism: Gallus gallus
Source: Gene Ontology annotations
Aspect: biological process
Evidence codes: IBA biological aspect of ancestor; IDA direct assay; IEA electronic annotation; IMP mutant phenotype; ISS sequence or structural similarity

Any process that activates, maintains or increases the frequency, rate or extent of myotube differentiation. Myotube differentiation is the process in which a relatively unspecialized cell acquires specialized features of a myotube cell. Myotubes are multinucleated cells that are formed when proliferating myoblasts exit the cell cycle, differentiate and fuse.

Genes annotated directly (7):
- ATP11A (ATPase phospholipid transporting 11A): involved in, IEA
- EXFABP (extracellular fatty acid-binding protein): involved in, IMP PMID:12891703
- MAML1 (mastermind like transcriptional coactivator 1): involved in, IEA
- MYOG (myogenin): involved in, IEA; ISS
- PIEZO1 (piezo type mechanosensitive ion channel component 1): involved in, IEA
- RBM24 (RNA binding motif protein 24): involved in, ISS; IBA
- WNT3A (Wnt family member 3A): involved in, IDA PMID:18037380

Further genes annotated to more specific terms (1):
WNT4

Identifier: GO:0010831
Parent terms: is a regulation of myotube differentiation; is a positive regulation of striated muscle cell differentiation
Regulates: positively regulates myotube differentiation
Child terms with annotated genes: positive regulation of skeletal muscle fiber differentiation (2)
